Organism: Homo sapiens
Source: DoRothEA, low-confidence levels D and E
Confidence scale: A (highest, curated) to E (lowest, predicted from motifs or co-expression)

Confidence E, positive mode of regulation (337):
AAMP, AAR2, ABCF2, ABT1, ACTR8, ADAT1, ADSL, AFG3L2, AIRIM, ALG1, ALKBH2, ANKRD11, AP5B1, APC2, APEH, APEX1, APH1A, ARFGAP2, ASB6, ASCC2, ATG2A, ATG9A, ATP9B, ATRN, BAP1,
BECN1, BET1L, BMS1, BRD9, BRF2, BRPF1, C6orf47, CC2D1B, CCAR2, CCDC32, CCDC71, CHAF1B, CHD8, CHERP, CHFR, CIAO1, CIAPIN1, COG1, COG2, COQ8B, CPSF3, CSTF1, CSTF2T, CYREN, DAP3,
DCAF1, DCAF4, DDB1, DDX19A, DDX19B, DDX23, DDX24, DDX28, DDX46, DDX54, DEPDC5, DGCR8, DHDDS, DHODH, DHX16, DHX30, DHX33, DHX37, DHX38, DHX8, DIABLO, DNAAF5, DNAJA3, DNAJC11, DNAJC30,
DNMT1, DPH2, DRG2, DUS3L, EEF2KMT, EEFSEC, EFTUD2, EIF3B, EIF3D, ELAC2, ELK1, ELP3, EMC1, EPRS1, ESS2, EXO5, EXOC7, EXOSC2, FADD, FAM86C1P, FARSA, FARSB, FASTKD2, FASTKD4, FBXO38,
FBXO4, FBXO41, FEN1, FPGS, GON4L, GORASP1, GOSR1, GPATCH3, GPKOW, GPN2, GRWD1, GTF2F1, GTF3C2, H6PD, HARS1, HEATR1, HECTD3, HMGXB3, HOMEZ, HPS6, INTS14, INTS5, ITPA, JMJD4, KATNB1,
KBTBD4, KDM3B, KEAP1, KHSRP, KMT2B, KMT2D, KRI1, KTI12, LANCL2, LARP1, LCMT2, LETM1, LRRC41, LRRC47, LTO1, M6PR, MCAT, MCM3, MDC1, METTL13, METTL2B, MGRN1, MIEF1, MIF4GD, MOCS3,
MOGS, MRM1, MRPL2, MRPS11, MRPS9, MTOR, MTPAP, MYBBP1A, NAT10, NFATC2IP, NFX1, NLE1, NOB1, NOC2L, NOL6, NOL9, NOP9, NSUN2, NSUN4, NSUN5, NUCLEOLIN, NUDCD3, NUP107, NUP214, NUP93,
NUP98, OGFOD3, PALB2, PARL, PARN, PARS2, PCNX3, PDCD11, PDCD6, PES1, PEX10, PEX11B, PEX16, PFAS, PIGM, PIGO, PIGS, PMM2, POLD3, POLDIP2, POLE3, POLR1A, POLR1B, POLR2A, POLR3A,
POLR3C, POLR3E, POLRMT, POM121, POP1, PPIL2, PPP5C, PRMT3, PRMT5, PRMT6, PROSER3, PRPF19, PRPF4, PRPF6, PRPF8, PRR13, PRR22, PSMD3, PYCR3, QRICH1, RAB35, RAD54L2, RAE1, RAVER1, RBM15B,
RFT1, RNF121, RNF123, RNF25, RNF31, RPL7L1, RPUSD2, RRP1B, RRP9, RTCB, RTEL1, SART1, SART3, SCO1, SEC16A, SEC24C, SETD1A, SETD6, SLC35E1, SLC35F6, SLC9A8, SMARCA4, SNRNP200, SNX8, SPSB2,
SSRP1, SUPT16H, SUPT5H, SUPT6H, SURF6, TAF6L, TBL2, TBL3, TBP, TECPR2, TELO2, TEX261, TGFBRAP1, TGS1, THUMPD3, TMEM177, TMEM186, TMEM222, TNPO2, TOP3A, TP53, TRAFD1, TRAP1, TRAPPC4, TRMO,
TRMT2A, TRMT5, TRMT6, TSEN2, TSSK4, TUBGCP5, TWNK, UBAP2L, UBIAD1, UBOX5, UFSP1, UMPS, URB1, URB2, USP19, USP5, UTP14A, UTP25, UTP4, VAC14, VARS1, VPS11, VPS33B, WDR12, WDR3,
WDR46, WDR5, WDR55, WDR74, WDR77, WDR81, XPC, XPO5, XRN2, ZBTB24, ZBTB45, ZC3H4, ZDHHC24, ZNF142, ZNF16, ZNF3, ZNF324, ZNF446, ZNF48, ZNF500, ZNF512B, ZNF526, ZNF554, ZNF584, ZNF587B,
ZNF629, ZNF646, ZNF687, ZNF696, ZNF7, ZNF747, ZNF77, ZNF778, ZNF786, ZNF79, ZNHIT2, ZSCAN25

Transcription factor: ZNF324B (zinc finger protein 324B)
